Organism: Rattus norvegicus
Source: Gene Ontology annotations
Aspect: biological process
Evidence codes: IEA electronic annotation; ISO sequence orthology

Genes annotated directly (1):
- Pnpt1 (polyribonucleotide nucleotidyltransferase 1): involved in, IEA; ISO

Further genes annotated to more specific terms (4):
- Mrpl18 (mitochondrial ribosomal protein L18)
- Tomm20 (translocase of outer mitochondrial membrane 20)
- Tomm20l (translocase of outer mitochondrial membrane 20 like)
- Tst (thiosulfate sulfurtransferase)

GO term: RNA import into mitochondrion
The process in which a rRNA, ribosomal ribonucleic acid, is transported from the cytosol into the mitochondrial matrix.
Identifier: GO:0035927
Parent terms: is a RNA transport; is a transmembrane transport
Child terms with annotated genes: tRNA import into mitochondrion (2); rRNA import into mitochondrion (3)
